RGS16
Homo sapiens, miEAA, miRTarBase mature

microRNAs (24):
- hsa-miR-129-5p
- hsa-miR-153-5p
- hsa-miR-181a-5p
- hsa-miR-181b-5p
- hsa-miR-181c-5p
- hsa-miR-181d-5p
- hsa-miR-197-3p
- hsa-miR-2355-3p
- hsa-miR-335-5p
- hsa-miR-3909
- hsa-miR-4325
- hsa-miR-4450
- hsa-miR-4646-3p
- hsa-miR-494-3p
- hsa-miR-518a-5p
- hsa-miR-527
- hsa-miR-548aw
- hsa-miR-676-3p
- hsa-miR-6852-3p
- hsa-miR-6857-5p
- hsa-miR-6881-3p
- hsa-miR-7703
- hsa-miR-877-3p
- hsa-miR-98-5p
